Organism: Homo sapiens
Source: Harmonizome dataset DISEASES Text-mining Gene-Disease Association Evidence Scores
Set type: disease
Association: gene-disease associations from automated text-mining of biomedical literature
Measurement: association by text-mining

Genes (189):
BCHE, SNCB, ADAMTS2, SNCA, IGKV1-17, MAPT, LRRK2, SNCAIP, ACHE, APOE, SNCG, GBA1, TH, CFAP90, TPPP, NDUFB11, CHAT, GRN, UBB, UBC, RPS27A, SMUG1, CHMP2B, SYP, ATP13A2,
SLC18A2, PSEN1, KCNMB2, TARDBP, CHRNA4, CBS, PRKN, TRIM9, C9orf72, KLK6, HCRT, YWHAQ, SYNC, FUS, PRKAR2A, PLK2, C11orf58, PRNP, TMEM106B, HSPA4, ZRANB2, ZCWPW1, PSEN2, SEPTIN8, RPH3A,
MGRN1, CYP2D6, UBQLN2, MAP1B, CRYAB, ATG10, RAB5B, CSNK1D, CYP2D7, MAOA, PSMC1, VAMP2, PORCN, HTRA2, MAOB, EIF3E, SLC6A3, RNF19A, SGSH, UBE2S, LAMP2, SLC17A3, FUBP1, GEN1, EIF4G1,
CLSTN1, CA13, SAMD9, SLC6A4, KRT31, VCP, UBE2K, COMT, APP, CASS4, BDNF, SMG1, CTSD, MAP4, GRK2, SELENOW, CA1, PVALB, MAP1A, SPAG9, HTT, SEPTIN5, STX6, PSMD9, MCF2,
UCHL3, MS4A6A, MOBP, HSPA8, PLCB1, PINK1, SOD2, PRDX6, SEPTIN7, MAPK1IP1L, RTN3, PREP, FABP3, H1-2, VSNL1, A2M, TPH1, PLK3, SEPTIN6, PDSS2, CA4, UBE2H, RAB5A, COQ2, MAP2,
CDR1, AKR7A3, CHRFAM7A, UBE2D2, AFF1, DNAJC5, DRD2, HDAC6, PRND, USP1, NBPF1, ADRA2C, HSPBP1, CSTB, SLC6A6, KCNC1, ADAM22, FIG4, IREB2, RASD1, PARK7, DPP7, CA2, S100B, PCLAF,
PLD1, COPS2, DPP10, FTL, FTH1, CST3, USP9X, BECN1, SQSTM1, SLC1A1, GCH1, RAB3A, YWHAZ, AKR7A2, MANBA, ATG5, SPG11, BAX, GSK3B, DBN1, CLIP1, OPTN, CASP3, GRM5, OR4F29,
SIAH1, YIPF1, MIR96, ATG12, SEPTIN4, CLU, PCNT, CAT, GABARAP, ABCA7, ENO2, AIF1, ITIH4, PPP1R12A

Set: lewy body dementia
A dementia and a synucleinopathy that is characterized by the development of abnormal proteinaceous (alpha-synuclein) cytoplasmic inclusions, called Lewy bodies, throughout the brain that results in progressive decline in mental abilities. (Human Disease Ontology, DOID_12217)
